microRNA set: amide transmembrane transporter activity (GO:0042887)
Species: Mus musculus
Database: miEAA, GO Annotations indirect mature

microRNAs (6):
mmu-miR-146a-5p, mmu-miR-146b-5p, mmu-miR-301b-3p, mmu-miR-3082-5p, mmu-miR-466m-3p, mmu-miR-466o-3p
